# PMC9732417-mmc3.xlsx-UP FC 0 5-Gene Names Primary X

Organism: Homo sapiens
Source: Enrichr library Rummagene signatures
Set type: gene sets mined from supplementary tables of open-access papers
Resource: https://rummagene.com/

Labelled up (174):
EMILIN2, ITGB3, TXNIP, ISG20, MYO1G, NFKBIZ, MMP14, ANKRD12, DSE, CCL4L1, RGCC, EHD1, SLC38A2, BACH1, ANXA3, CKB, ELOVL7, CEMIP2, CXCL2, EBI3, TRIP10, IDO1, TNIP1, CD300E, CXCL3,
DMD, JAK3, SYNE2, S100A8, UPP1, FAM177A1, ACSL1, TGIF1, LIMK2, LAIR1, IVNS1ABP, TRAF1, HCAR3, LAIR2, NOSIP, WNT5A, MT2A, HK2, TNF, CASP5, DYSF, AQP9, PRIM2, IL1B, YRDC,
CYP1B1, CCDC32, DCUN1D3, CCR7, CCL3L1, DNAJB9, TNIP3, STOM, SCARF1, GPR84, OTUD5, DDX21, ZFP36L1, IL36G, RIPK2, CCL2, SERPINB2, TNFRSF1B, FNDC3B, ISG15, MCEMP1, IFRD1, CD82, CCL4L2, IL1RN,
IRAK2, SDC2, SLC11A1, NNMT, ETS2, UGCG, MTF1, JUNB, NAMPT, ACSL4, ITPRIP, RNF19B, ALDH1A2, HCAR2, PLAUR, CXCL1, SIGLEC5, RUNX1, PANX1, RND3, CCL3, MTHFD2, MT1X, HCK, OASL,
SLC39A8, PFKFB3, SLC7A5, RC3H1, CCL3L3, EIF1B, JUND, GXYLT1, SRC, CCL4, ADSS2, FCGR2A, MICALL1, CD55, ATP13A3, NOPCHAP1, SLAMF1, CASP4, MAFB, SLCO4A1, ITGB8, PTGS2, SRGN, ELL, CEBPD,
CXCL6, TNFAIP6, HELZ2, FOSL2, GFPT2, ENPP2, CD274, TIMP1, SIGLEC14, SUSD6, STAT4, ANPEP, SERPINB8, CCL20, CD93, LRRC25, S100A9, NFKB2, CCL18, LAPTM5, NECTIN2, CD48, GCH1, SLAMF7, FBXO6,
ACOD1, CXCL5, TP53BP2, METTL9, RNF144B, RNF149, MAFF, CEBPB, ALAS1, PTPN2, PLIN2, JUN, SAMSN1, IL6, TLE1, P4HA2, BATF, MAP1LC3A, ZFP36, RIC1, PLP2, IL1A, EAF1, CD38

Study: PMC9732417
